Organism: Homo sapiens
Source: ChEA3 tissue library, pancreas
Content: genes co-expressed with the factor in samples of this tissue

Co-expressed genes (300):
ELOVL6 C16orf54 TTLL5 DPF3 FMR1 DOCK9 ADNP NKX3-1 B4GALT1 LPAR1 FANCD2 RPL4P1 ACSL3 SVIL2P CDIN1 PALS1 DCBLD2 HNRNPA1P47 PPP1R3D AC015688.3 BAG4 DLX6 TUBBP2 RP11-309P22.1 RP3-341D10.1
WNT3 RP11-342F17.2 MSL3B RP11-989E6.13 SRGAP2B AC073264.10 HNRNPA1P28 IFNL3P1 HNRNPA1P23 CDC42SE1 RP11-364M6.1 AP1S3 NT5C3AP1 RPL7P36 TPT1P11 NPM1P11 IMPDH1P6 RPS5P7 MTND4P13 NPM1P14 ERHP1 AC010733.5 FUCA1P1 TSPY5P HSP90AB3P
AC004386.4 TPT1P12 AC004938.5 RP11-420K14.1 RPS3AP5 USF1 AC090453.1 FARSBP1 DASS-23B5.1 RP4-775C13.1 RP11-534I8.1 ZNF72BP UBE2NL CTD-3233P19.8 RPL22P18 AK6P2 RP11-104C4.6 RP11-129B9.1 CTD-2299E8.1 RP6-159A1.2 SEC63P2 RP11-307L3.2 CTAGE12P RP11-382J24.2 PSMC1P3
RP11-703I16.3 GRHL2 MTND1P14 RP11-266E8.2 RP5-964H19.2 RPL7AP69 UBE2HP1 RPS3AP46 PPP1R12BP1 LARP1BP1 GPR85 PPM1N RP11-480O10.2 RP1-292B18.1 GBP1P1 MTATP8P2 CDY7P RP11-329N22.2 BRD7P1 RP3-455H14.1 RP11-159K7.1 GNAQP1 SDAD1P2 RP5-928E24.4 HMGN1P14
MTND5P21 ZNF92P2 VN1R8P DNAJB5P1 OR7E55P RP11-1217F2.22 CTD-2062F14.2 CMB9-14B22.1 RP11-548N1.1 RP11-66N5.2 OR2H2 SERBP1P1 FGF18 ZNF736P11Y PRAMEF17 UBTFL9 RP11-638L3.4 RPGRIP1 RP11-347H15.2 MTHFD2P1 AC013470.6 RPS20P35 CYCSP35 RP11-350G24.2 EMX2
SHLD2P2 SLC25A48 RP11-43P5.1 AC025263.3 RP13-383K5.4 OR7E35P ADRB1 VEZF1P1 EEF1GP3 RP11-163G10.2 GCM1 OR7E148P NDUFB4P2 MSX1 RPL23AP19 KRTAP5-4 RP4-791C19.1 FGF8 OR8B5P TUBB4BP7 RPL6P21 YWHAQP7 ZNF66 RP11-472B18.1 RP11-349N19.2
RP11-113I24.1 YWHAZP3 WIF1 SCUBE1 RP11-93O17.2 MYOG RP11-531F16.3 AC091493.1 RP11-494M8.1 AC008686.1 CELF5 RPL23AP48 MTND2P40 RPL7AP10 OTUD4P1 OR7E21P RP11-175P19.2 PDGFA RP11-883G10.1 LMO3 MARK2P8 HTATSF1P1 SLC35G3 RP11-21G15.1 RP11-628J14.1
ZNF723 RP11-466F5.9 RP11-39C10.1 RPS2P45 AC073055.2 ZNF284 LYPD4 RP11-462L8.2 CTD-2538A21.1 PGK1P2 CDKL1 PMS2P5 UBTFL11 CD47 SDHCP4 RP11-608O8.2 ST13P3 EFR3B DDX6P2 BROX RP11-488L18.4 PPP1R2B ZNF849P CD3G ZNF733P
CRB1 SULT1A1 SYCP3 ABC7-42418200C9.1 ZNF285 AKAP17BP RNASEH2B EYA1 AC011043.2 AC011841.1 CIBAR1P1 RP11-532L16.1 GPR87 GTF2IRD2P1 SHCBP1L RHD GRM3 CSF2RA EEF1A1P11 RP11-613H2.2 NAP1L1P2 MYADML RP4-673D20.6 RP11-792A8.3 SHLD2P1
NIFKP4 TBR1 FKBP9P1 RPL7AP64 AC017078.1 CCNDBP1 CCNL2P1 ZNF519P3 HMGB3P5 RP11-112N23.1 TEX56P SLC13A1 KXD1 RP11-359H18.2 STS RPL7P10 TOX4 SDC3 KLLN RP11-503N18.5 RP11-756P10.3 F3 FGFBP1 EIF2S2P5 RCOR1
RPL7AP31 ITPRID2 ZNF736P1Y CSRP3 TUBBP10 SPMIP2 BCL10 MTND5P29 ARHGAP23 RP11-451G4.2 RP11-516A11.1 RP11-473P24.2 OPRK1 BNIP3P8 FAM110D ERBB4 HNRNPA1P26 RP11-383G6.4 ENO4 RHOXF2B CT55 PCNX2 ZNF680P1 KB-1980E6.2 RPS4XP1
CTD-2561J22.2 NDUFAF4P2 RP11-256K7.1 RP11-439L8.2 RP11-354K4.1 BPNT1 DCUN1D3 CDR1 GSTA9P BCDIN3D IFNWP19 TTC39C HNRNPA1P27 RPS6P21 ANXA3 RP6-22P16.1 SLC48A1 RPL7P26 TMEM239 SALL3 ZNF688 ARIH1 SENP2 ACTG1P14 RAD51AP1P1

Transcription factor: ZNF311 (zinc finger protein 311)
